GO Biological Process Annotations
Organism: Homo sapiens
Source: Harmonizome
curated annotations of genes with biological processes

## reduction of food intake in response to dietary excess
An eating behavior process whereby detection of a dietary excess results in a decrease in intake of nutrients. (Gene Ontology, GO_0002023)
Genes: NMUR2, PRLH, RMI1

## positive regulation of glucocorticoid metabolic process
Any process that activates or increases the frequency, rate or extent of the chemical reactions and pathways involving glucocorticoids. (Gene Ontology, GO_0031945)
Genes: WNT4

## positive regulation by host of viral genome replication
A process in which a host organism activates or increases the frequency, rate or extent of viral genome replication. (Gene Ontology, GO_0044829)
Genes: PPIB, TBC1D20, VAPA, YTHDC2

## negative regulation of the force of heart contraction by chemical signal
Any process which decreases the force of heart muscle contraction mediated by chemical signaling, hormonal, autocrine or paracrine. (Gene Ontology, GO_0003108)
Genes: GRK2

## negative regulation of metalloendopeptidase activity involved in amyloid precursor protein catabolic process
Any process that stops, prevents or reduces the frequency, rate or extent of metalloendopeptidase activity involved in amyloid precursor protein catabolic process. (Gene Ontology, GO_1902963)
Genes: PICALM, SORL1

## regulation of copper ion transmembrane transport
Any process that modulates the frequency, rate or extent of copper ion transmembrane transport. (Gene Ontology, GO_1902311)
Genes: SLC31A2

## negative regulation of activation of jak2 kinase activity
Any process that stops, prevents or reduces the frequency, rate or extent of activation of JAK2 kinase activity. (Gene Ontology, GO_1902569)
Genes: CD300A

## negative regulation of hepatocyte growth factor production
Any process that stops, prevents, or reduces the frequency, rate, or extent of hepatocyte growth factor production. (Gene Ontology, GO_0032686)
Genes: INHBB

## negative regulation of notch signaling pathway involved in somitogenesis
Any process that stops, prevents or reduces the frequency, rate or extent of Notch signaling pathway involved in somitogenesis. (Gene Ontology, GO_1902367)
Genes: NRARP

## positive regulation of nitric oxide mediated signal transduction
Any process that increases the rate, frequency or extent of nitric oxide mediated signal transduction. Nitric oxide mediated signal transduction is a series of molecular signals mediated by the detection of nitric oxide (NO). (Gene Ontology, GO_0010750)
Genes: NOS1AP

## wnt signaling pathway involved in somitogenesis
The series of molecular signals initiated by binding of Wnt protein to a frizzled family receptor on the surface of the target cell and ending with a change in cell state that contributes to somitogenesis. (Gene Ontology, GO_0090244)
Genes: AXIN1, AXIN2, DKK1, LRP6, SFRP1, SFRP2

## low-density lipoprotein particle receptor biosynthetic process
The chemical reactions and pathways resulting in the formation of low-density lipoprotein receptors, cell surface proteins that mediate the endocytosis of low-density lipoprotein particles by cells. (Gene Ontology, GO_0045713)
Genes: PPARG

## negative regulation of growth hormone secretion
Any process that decreases or stops the frequency, rate or extent of the regulated release of growth hormone from a cell. (Gene Ontology, GO_0060125)
Genes: PTPN11

## negative regulation of activation-induced cell death of t cells
Any process that stops, prevents, or reduces the frequency, rate or extent of activation-induced cell death of T cells. (Gene Ontology, GO_0070236)
Genes: FADD, GPAM, TSC22D3

## glucocorticoid catabolic process
The chemical reactions and pathways resulting in the breakdown of glucocorticoids, hormonal C21 corticosteroids synthesized from cholesterol. (Gene Ontology, GO_0006713)
Genes: YWHAH

## establishment or maintenance of cell polarity regulating cell shape
Any cellular process that results in the specification, formation or maintenance of a polarized intracellular organization or cell growth patterns that regulate the shape of a cell. (Gene Ontology, GO_0071963)
Genes: PARVB

## cell growth involved in cardiac muscle cell development
The growth of a cardiac muscle cell, where growth contributes to the progression of the cell over time from its initial formation to its mature state. (Gene Ontology, GO_0061049)
Genes: AGT, AGTR2, CAMK2D, GATA4, MAP2K4, MYOCD

## cellular response to low-density lipoprotein particle stimulus
Any process that results in a change in state or activity of a cell (in terms of movement, secretion, enzyme production, gene expression, etc.) as a result of a low-density lipoprotein particle stimulus. (Gene Ontology, GO_0071404)
Genes: NPC1

## positive regulation of fast-twitch skeletal muscle fiber contraction
Any process that activates or increases the frequency, rate or extent of fast-twitch skeletal muscle contraction. (Gene Ontology, GO_0031448)
Genes: ATP2A1

## glycine receptor clustering
The receptor clustering process in which glycine receptors are localized to distinct domains in the cell membrane. (Gene Ontology, GO_0072579)
Genes: GPHN

## positive regulation of vitamin d receptor signaling pathway
Any process that activates or increases the frequency, rate or extent of vitamin D receptor signaling pathway activity. (Gene Ontology, GO_0070564)
Genes: CYP27B1, SNW1

## regulation of signal transduction involved in mitotic g2 dna damage checkpoint
Any process that modulates the frequency, rate or extent of signal transduction involved in mitotic G2 DNA damage checkpoint. (Gene Ontology, GO_1902504)
Genes: RINT1

## regulation of cell proliferation involved in outflow tract morphogenesis
Any process that modulates the frequency, rate or extent of cell proliferation involved in outflow tract morphogenesis. (Gene Ontology, GO_1901963)
Genes: CTNNB1, LRP6

## positive regulation of rubidium ion transmembrane transporter activity
Any process that activates or increases the frequency, rate or extent of rubidium ion transmembrane transporter activity. (Gene Ontology, GO_2000688)
Genes: WNK3

## positive regulation of cellular response to drug
Any process that activates or increases the frequency, rate or extent of cellular response to drug. (Gene Ontology, GO_2001040)
Genes: KMT2A

## regulation of mineralocorticoid secretion
Any process that modulates the frequency, rate or extent of mineralocorticoid secretion. (Gene Ontology, GO_2000855)
Genes: BMP6, C1QTNF1

## nucleotide-excision repair, dna incision, 3'-to lesion
The endonucleolytic cleavage of the damaged strand of DNA 3' to the site of damage. The incision occurs at the junction of single-stranded DNA and double-stranded DNA that is formed when the DNA duplex is unwound. The incision precedes the incision formed 5' to the site of damage. (Gene Ontology, GO_0006295)
Genes: ERCC1, ERCC4, ERCC5

## negative regulation of creb transcription factor activity
Any process that stops, prevents, or reduces the frequency, rate or extent of the activity of the transcription factor CREB. (Gene Ontology, GO_0032792)
Genes: DDIT3, FOXP3, MSX2

## vegf-activated neuropilin signaling pathway
A series of molecular signals initiated by the binding of vascular endothelial growth factor (VEGF) to a neuropilin protein on the surface of a target cell, followed by transmission of the signal, and ending with regulation of a downstream cellular process, e.g. transcription. (Gene Ontology, GO_0038190)
Genes: NRP1, VEGFA

## negative regulation of mesenchymal cell apoptotic process involved in mesonephric nephron morphogenesis
Any process that reduces the occurrence or rate of mesenchymal stem cell death by apoptotic process that contributes to the shaping of the nephron in the mesonephros. (Gene Ontology, GO_0061296)
Genes: HNF1B

